Organism: Mus musculus
Source: Alliance of Genome Resources disease annotations
Evidence codes: IEA electronic annotation; TAS traceable author statement

Associated genes (1):
- Avpr2 (arginine vasopressin receptor 2): implicated, TAS (Avpr2<tm2.1Jwe>) PMID:19729836 | implicated via orthology, IEA based on AVPR2 (Hsa)

Disease: X-linked nephrogenic diabetes insipidus
A nephrogenic diabetes insipidus that is characterized by the inability of the renal collecting ducts to absorb water in response to antidiuretic hormone and that has material basis in a mutation in the gene encoding the vasopressin V2 receptor (AVPR2) on chromosome Xq28.
Identifier: DOID:0081060
Synonyms: NDI1; Nephrogenic Diabetes Insipidus 1; nephrogenic diabetes insipidus type 1; nephrogenic diabetes insipidus, type I; X-linked nephrogenic diabetes insipidus 1; XNDI
Parent terms: is a X-linked recessive disease; is a nephrogenic diabetes insipidus
